Organism: Homo sapiens
Source: ChEA3 tissue library, osteoblast
Content: genes co-expressed with the factor in samples of this tissue

Co-expressed genes (300):
STK33, TOGARAM2, RPAP2, CYB5R5, TMPRSS4, ZNF891, CCDC125, NOPCHAP1, GALR1, OLA1P3, RDH16, HELB, ZNF26, KIAA2012, MYO15A, GADL1, C4BPB, CCDC122, ZNF483, C12orf76, FAM228B, RP11-719K4.7, HLA-DQA1, MYH7B, MYLK3,
FRK, AKR1B15, UNC80, RP11-346C16.6, ATXN3, AL023806.1, ZNF382, KLRD1, ZNF554, PLEKHD1, PLIN5, CYP3A5, REL, ATP9B, CCDC30, HTN1, RP11-169L17.3, LRRC74B, ALOX12P2, MRPS17P1, RP1-76C18.1, RP11-188P8.3, MGAT4C, ZNF70, ANKLE1,
OPRD1, ZNF713, ATP10B, NCMAP, ZKSCAN3, ZNF670-ZNF695, PDE6A, ADGRD2, PTPN7, SLFN12L, FTO, IGSF6, CFAP221, ACSM2A, CFAP107, GBP4, ZNF383, SLC44A3-AS1, NPAP1, HCAR1, DCDC1, ACOXL, LINC02898, HNRNPA1P54, SPN,
MIPOL1, MUC5B, RP11-307A17.2, YBX1P7, FGF13, ITK, IYD, FAM135B, KIF6, WDPCP, DPY19L2P2, IGFL4, ADGRF1, ZNF766, POTEC, KIR3DX1, AGBL1, NUGGC, DNAJC19P6, ZNF431, GPR37L1, CTD-2110K23.1, SLC28A2, PRDM7, SSTR2,
SACK1F, IGHVII-20-3, ZBTB8B, TMEM212, LYPD5, RP11-1023L17.2, RP11-111M22.2, RP11-124L9.2, SLC14A2, CTCFL, KIAA1328, TNFRSF9, RP11-526A4.1, NWD1, LIN28A, MCF2L2, NOS1, ABCC9, NPFFR1, TCEANC, LY9, SLC27A5, LST1, REDIC1, AL596220.1,
USP49, SLC35E3, RP11-308D16.2, KRT18P1, SIDT1, AC008072.1, HTN3, ZNF19, RP11-221H10.1, RP11-452D2.2, ANXA13, CDH7, NCKAP1L, MTRFR, ZNF385C, ZNF774, RP11-536C10.3, OR2AT4, KPNA5, CAPS2, TDRD15, RP11-153I24.5, PPP5D1P, OPHN1, SYT17,
RGR, TMC2, ABO, PCDHA4, FAM221A, SLC24A4, RP11-398A8.1, PGPEP1, NIBAN3, RP4-682E18.1, GRHL2, IGKV1-33, RP11-116O11.2, HBM, SULT1B1, RP1-85D24.3, CATSPERG, E2F3P2, SEC14L6, TRIM72, ZNF611, SLC6A20, EPPIN, FCAR, TMEM182,
RP11-823P9.3, SCIMP, NDUFB9P1, ZNF233, RASEF, GOLGA2P5, RP11-10O17.1, RP11-124D2.7, CYP4F8, NAT8B, FAM153B, LILRB4, CA5A, STRC, ARHGAP8, RP5-1000K24.2, C16orf82, ZNF471, FAM241A, MACC1, CSMD3, USP8, RBFOX3, CFTR, IKZF3,
C2CD3, MTCO1P4, RP11-399F4.1, RP4-717M23.2, HMGN1P12, SRGAP3, TAC4, RPS6KA5, TPH2, RNF125, GUSBP2, FAM186A, ANKRD36BP2, CYSLTR1, ZIK1P1, AP005901.1, CFAP54, NLRC3, C4orf36, EYS, ZNF519, C2orf81, ADGRG2, CFAP97D1, OR7D2,
ASTN2, FSIP2, DNAH2, APOL4, MRLN, CSF3R, GLIPR1L2, RP11-74M13.4, TMEM266, CYP1A2, INSL6, GUSBP3, ZC3H12D, GRM6, PCBD2, TMEM213, ASB3, HP, C12orf60, ALDH8A1, GYG2P1, GTF2IRD2, SAG, VWA5B1, CYP4A11,
ZNF546, HYAL6P, HMGB3P18, TRIM73, FBXO15, KCNB1, CCL22, HYKK, RP11-153M7.3, RP11-402K9.1, NANOG, RP11-347H15.1, CTB-52I2.3, A2ML1, CFAP69, SLC22A7, CHRNA7, MPIG6B, RAB11FIP4, RP3-492P14.2, RASSF6, VAV1, OR11H1, LSM3P2, UBE2Q2P2,
KLHL6, KCNG4, SPINK9, SPATS1, TCEAL4P1, ZC3H11D, ABHD12B, RPL21P122, ZNF556, FAM47E, HTRA4, CRX, SIGLEC11, CCL16, KB-1562D12.2, RP11-568G20.2, PIGR, TRAPPC2, LRRC57, RP11-149F8.4, ATP1A4, DIPK2B, SCNN1G, NOX5, SLC25A45

Transcription factor: ZNF445 (zinc finger protein 445)
